Organism: Homo sapiens
Source: MSigDB 2026.2.Hs, GO biological process

Members (6):
- HSPA1A (heat shock protein family A (Hsp70) member 1A)
- HSPA1B (heat shock protein family A (Hsp70) member 1B)
- NAGK (N-acetylglucosamine kinase)
- SLC15A3 (solute carrier family 15 member 3)
- SLC15A4 (solute carrier family 15 member 4)
- SLC46A2 (solute carrier family 46 member 2)

Gene set: GOBP_POSITIVE_REGULATION_OF_NUCLEOTIDE_BINDING_DOMAIN_LEUCINE_RICH_REPEAT_CONTAINING_RECEPTOR_SIGNALING_PATHWAY
positive regulation of nucleotide-binding domain, leucine rich repeat containing receptor signaling pathway
Exact source: GO:0070426
